Organism: Homo sapiens
Source: Probes & Drugs

Targets (10):
- IMPA1 (inositol monophosphatase 1): biochemical pActivity 4.9
- HPGD (15-hydroxyprostaglandin dehydrogenase): biochemical pActivity 5.75
- PKM (pyruvate kinase M1/2): biochemical pActivity 4.65
- ALDH1A1 (aldehyde dehydrogenase 1 family member A1): biochemical pActivity 5.5
- RORC (RAR related orphan receptor C): biochemical pActivity 4.85
- FFP: biochemical pActivity 4.7
- CASP1 (caspase 1): biochemical pActivity 4.8
- HSD17B10 (hydroxysteroid 17-beta dehydrogenase 10): biochemical pActivity 4.5
- TGR: biochemical pActivity 4.35
- CASP7 (caspase 7): biochemical pActivity 4.8

Compound: PD230276
